# hemostatic factors and hematological phenotypes

Organism: Homo sapiens
Source: Harmonizome dataset GAD Gene-Disease Associations
Set type: disease
Association: gene-disease associations curated from genetic association studies
Measurement: genetic association by data aggregation from genome-wide association and other genetic association studies

disease cluster belonging to disease group hematological (Genetic Association Database)

Genes (10):
- OR9G1 (olfactory receptor family 9 subfamily G member 1)
- MDGA2 (MAM domain containing glycosylphosphatidylinositol anchor 2)
- TAB2 (TGF-beta activated kinase 1 (MAP3K7) binding protein 2)
- ANKRD30A (ankyrin repeat domain 30A)
- NEGR1 (neuronal growth regulator 1)
- OR10J1 (olfactory receptor family 10 subfamily J member 1)
- OR10J5 (olfactory receptor family 10 subfamily J member 5)
- OR5AP2 (olfactory receptor family 5 subfamily AP member 2)
- OR5AR1 (olfactory receptor family 5 subfamily AR member 1)
- OR9G4 (olfactory receptor family 9 subfamily G member 4)
